Organism: Homo sapiens
Source: KEA3, The Kinase Library library
Content: substrates predicted from peptide-array kinase motifs

Predicted substrates (760):
MTMR7 GTF3C1 DCAF1 MAPRE2 CLEC16A SPATA2L EML4 PIK3R5 KLC2 FGD1 DIAPH3 TCOF1 ALDOA TRPM7 GTSE1 PARG ZC3H13 ZNF318 RABEP1 HNRNPA0 AKAP13 NUDC SYDE1 NOSIP PLPP2
BMP2K RAP1GAP ATN1 MYOZ3 TRAPPC14 CDC25B SCML4 PPL IGHMBP2 PPP1R16B KANK2 IRF2BP2 CIZ1 HECW2 TMEM237 NAV3 NIFK HIVEP2 JCAD ZNF385B SNX33 CTR9 RPS4Y1 ARHGEF26 XIRP1
MYO9B GSS RBMY1C CHCHD6 STX6 ARRB2 DOCK6 ARHGAP23 RFX5 SPRED2 NOS3 SLC7A6OS GTF2F1 FUS TMX1 PLPP7 IRX5 ZC2HC1A RASD2 TTN WDR20 DRD4 ULK1 E2F3 DST
SOX13 SCLT1 RBMY1A1 ARHGEF12 ADAM15 PRR14 MATR3 BECN1 KATNIP LIMCH1 PKP1 CROCC BCL9L ARHGAP39 SSH3 OPTN INTS13 APOBR ALDOC HDAC5 KDM5C ARHGAP31 SYNJ2BP-COX16 GLI1 KALRN
DUSP9 CHRM3 DENND4C PIGR ETS1 ZNF462 BAZ2A MRTFA HDAC9 SHROOM1 SASH3 TP63 ATXN2 EEFSEC AFTPH CAMKK1 SENP7 BAP1 GMDS RAVER1 NCOA3 PHF14 DPH7 ALDH1A3 MED1
KSR1 INCENP PLIN1 MAST4 AGAP2 CHRND HIVEP1 FHOD1 RBMY1E TROAP NHSL1 FAM219A TOP2A SH3PXD2B INTS1 LPCAT2 MAP3K12 KDM3A ZC3H14 MACF1 BAZ1A GRIP1 IKZF1 SPRY2 KIF26A
IRF2BPL COPB1 PRRC2C DOK3 KMT2A ARID4A PAH GPRIN3 GRK7 SIPA1L1 PHACTR2 SHANK3 AIDA SMAP1 PITPNC1 RBM20 LEMD2 R3HDM1 TTC28 SPEN DNMBP FGFR4 ZC3H18 PIKFYVE CSF2RB
EIF4B ABCC1 HEXD SRGAP2 PRR5 CECR2 HOMER3 PRDM15 ACD NOL8 CPSF1 CSPP1 NPDC1 RBMY1B KCTD12 RASD1 PWWP3A PAGE2 NHSL3 EPS8L1 UTY BRCA2 WDFY3 MAP3K1 CEP170B
SYNPO CIC SLC25A12 THSD1 PLXNC1 CEP250 DENND5B GIGYF1 TBC1D7 AMOTL2 GRIN2B NEDD9 ERRFI1 SGPP1 ZNF395 MED24 ASAP3 RARG ITPKB PLEKHA2 DENND2B UBASH3B PDP2 ANKRD34B WNK3
CHD1 KMT2D SNX2 KIAA1614 OBSCN DDRGK1 PCNX1 OSBPL10 DTL PHLPP2 PCNX3 ZNF106 LMNA TJAP1 SRRM1 ARHGAP18 PDPK1 ANKIB1 CEP57 CFTR GRAMD1A CTNND2 ATF1 RRS1 HERC1
SUCO DLG4 KCTD5 SLC6A15 URI1 EIF3F PDLIM4 RASGRP2 FHIP2B MICAL3 DUSP7 SLA2 SAP30L RASAL2 BICDL2 EVL ELFN2 ALPK3 JPT1 PKP3 PDZD2 EHBP1L1 GP1BA ZNF609 SMAD2
BMI1 TASOR BAG3 SYNPO2L DUS3L FAM117B NR2C1 DENND4A IWS1 PCBP1 MED14 GNL1 LYSMD2 DMWD SLC12A3 PRR36 H1-4 MYBPC3 USP36 TAF15 ZNF821 KIF22 SAMSN1 TRPV1 CACNA1S
CABLES1 TNS3 NTHL1 HSD17B11 CPSF4 PLEKHA6 TGIF1 ALYREF HIVEP3 FOXO1 RGS12 FBRS PITPNM3 BLTP3A PRRG4 SIPA1L3 SYNPO2 VWA5B2 DGKH HSPB6 PHLDB1 CKAP5 CACNA1C RASAL3 MICAL1
PCLO FH ARHGAP29 SETD2 SACK1E PTOV1 REXO4 SIK3 SAXO6 SVIL CEP295 TIAM1 REPS1 MARK2 PHC3 TP53RK PNPLA2 HDAC4 MYRF SH2D3A RFTN1 MEPCE GRK3 KANK4 WNK4
SFT2D1 SYNJ1 PABIR1 PRICKLE3 SCX AGO2 SNTA1 SPR PPP4R4 CREBZF NBEAL2 TNK1 RBM14 PHF3 EPB41L4A MLX OSBPL5 ARFIP1 TRIP12 CTDP1 FUBP3 PXK SAMHD1 RPA2 LMO7
PDE11A GEMIN2 SZT2 URB1 RBMXL1 AFAP1L2 PAK6 RASGRF2 OSBPL11 CDC25C RALGAPA2 MMP1 DSP SLC20A2 SKIC2 MYC HOXB6 ELFN1 ASXL2 KPNA1 GCSAM SEPTIN6 LRRC41 CBARP PAG1
ADGRG1 ABLIM3 SAMD4A ARHGAP26 PTPN7 PRAG1 MAGI1 TBL1XR1 MIER1 NKX2-5 DNAJA4 REM1 MUC16 RREB1 PLCB3 PTPDC1 CORO7 MAP1A ZNF219 INPP5E PFKFB2 EIF4G1 PLEC CRHR1 KCNN3
GIT2 PHF20 SPEG RBMY1J TIPE2 BOD1L1 DAP3 SLC43A2 SH3PXD2A PREX1 TMCC2 ZFC3H1 MAST2 PRDM2 DGKZ APBA3 RIPK1 UBR4 PCTP MVD STON2 RMI1 PHACTR4 KIFC1 HSPB1
MAP7D3 NOL6 BRD4 USP54 MLLT6 LRRC4C AKAP8 BUB1B ARHGEF2 SCARF2 UHRF1 MIS18BP1 RBMY1F RARA BAIAP2L2 PPFIBP1 SRCIN1 APC AR ARHGAP17 MCF2L PPP2R5D WWC2 AKAP10 CLIC6
RTN4 ZSWIM8 DENND5A FLNA HIP1R CCDC88B NOP56 ARHGAP45 MAP2 METTL1 LARP1 ADGRG7 CAMSAP1 MED26 NOXA1 RIPOR2 PRKAR1B LSP1 ANKRD34A NET1 SALL3 TBC1D25 GRIP2 MCM8 ADRA1A
ALPK2 MPHOSPH9 USP40 MEX3C MAP3K6 CALCOCO1 PDE4D UGP2 CCDC88A TESPA1 LRCH2 DGKD TNIK TMEM40 RPH3A CDK9 NAV2 PLEKHA1 TBC1D22A PHF8 KNL1 ACIN1 CASKIN2 MYO1E RAPGEF1
GPATCH8 MAP3K20 PROX1 PPME1 ACSS2 MCRIP2 PPP1R3D PLAU ATP1B4 MINK1 PPP1R9B TMEM214 SLC2A10 ADCY6 HERC4 PNPLA6 TMEM200A BRAF RPS28 ITPR3 NCK1 DOT1L RPS4X NCOR1 CTDSPL2
MAGEA1 BCL7A TBC1D4 LATS1 TASOR2 AFF4 WDR81 LYL1 HSPA9 ARL6IP4 FAM76B MAD1L1 TPGS1 TNFRSF11A SYNJ2BP SSH1 MTSS2 FARP2 SNX1 TMC5 TLN1 DCP1A NUMB NBR1 ADGRL1
AMPD2 TRIM33 LRCH4 AFG2A PTPN11 PHETA1 SLF2 REM2 GPATCH2 SOX10 FERMT3 MYO18B PTPRA ARHGEF17 ZNF629 MARK3 BAD MAP1S CAMSAP3 CNOT12 TCF20 MIA2 RPL27A ALOX5 PROB1
NEU3 KANSL1 GOLGA5 CTTN CEP170 GRIPAP1 SYN1 VSIR PLS3 FMNL1 PREP CDC5L CARD10 HOXD9 MLXIPL WNK2 BLTP1 IQCE PNPLA7 MIB2 MAP4K1 WNK1 SCAF11 GRN KDM2B
PARD3B NOP53 CACNA1H TBC1D10B UNK CNOT2 GAB2 FOSL2 PPP1R13L BCR PLEKHG1 ARPP19 SOWAHB FHIP1B INPPL1 TOPBP1 YRDC GPRIN1 DYNC1H1 REPS2 AHNAK ARHGAP11A ENAH LCK ARSB
TRERF1 MED23 KSR2 CACNA1E SYNM KIAA1210 YBX1 ITPRID2 SLC20A1 ATG4B CCDC80 RUNDC1 SCAF1 SLC39A11 CCR1 DHX29 CDC25A PFAS DENND1B FRMD8 AMOT SH3BP4 DYNC1LI2 KMT2C USP21
DRD3 ATP2B1 WDR62 LRP12 ESCO2 SRRM2 BRD1 SNAI1 BIN1 LIMD1 LEMD3 ZDHHC5 GPSM2 PPM1H AMOTL1 PPP2R5C TMEM163 DISP2 NKD2 RB1CC1 NFATC4 HDAC7 DMD MPO LATS2
ADCY5 FASN RET KCNH2 OSBPL6 SPECC1 SYNE2 BCL11B VPS13B JPH1 EYA3 EPS8 DNAJB14 FARSA DLC1 RECQL4 MINDY4 APTX RSRC2 SRMS CEP128 ANKRD11 GGT7 VASP MYO9A
SLC9A1 MAPT COPS7A COMMD3-BMI1 ARHGAP6 RHBDF1 CHAMP1 LASP1 TRIM3 MAP3K5 HCN1 EML3 PARP8 PHKB ZNF639 LARP4B MYO18A AUTS2 BPTF RBM33 TFAP2A UVRAG MKNK1 RBMY1D KRT19
SCRIB ITGB4 ETHE1 PFKFB3 MICALL1 SRSF7 ZMYM4 RAB11FIP5 FANCM EP400

Kinase: PRKD1 (protein kinase D1)
